PHYHIP (Homo sapiens): relations recorded in MSigDB transcription factor motif sets

PHYHIP has its expression controlled by GFI1; HAND1; LEF1; MAZ; NF1; PAX4; PPARA; PTF1A; SREBF1; TCF3.